# MRPL20

Organism: Homo sapiens
Source: Enrichr library huMAP
Set type: proteins that physically interact with the named protein or belong to its complex
Resource: http://proteincomplexes.org/

Genes (34):
MRPL10 MRPL11 MRPL12 MRPL13 MRPL14 MRPL17 MRPL19 MRPL2 MRPL21 MRPL22 MRPL24 MRPL27 MRPL28 MRPL3 MRPL30 MRPL32 MRPL33 MRPL34 MRPL35 MRPL38 MRPL4 MRPL43 MRPL47 MRPL48 MRPL50
MRPL51 MRPL52 MRPL53 MRPL54 MRPL55 MRPL57 MRPL58 MRPL9 MRPS18A
